# Cholestasis progressive familial intrahepatic 4

Organism: Homo sapiens
Source: Enrichr library Rare Diseases GeneRIF ARCHS4 Predictions
Set type: genes associated with a disease
Resource: https://www.ncbi.nlm.nih.gov/gene/about-generif

Genes (200):
C4BPA, C8B, SERPINC1, HPR, ADH1A, TDO2, APCS, GYS2, CFHR2, SAA4, CYP2C18, GBA3, CFI, RP11-400G3.5, CYP2E1, SERPINA1, SERPINA4, SLC28A1, CYP8B1, MUC13, NR1I2, APOA5, INHBC, SLC39A5, HP,
SERPINF2, CYP2C8, PRODH2, CYP2A6, EHHADH, UGT1A3, ARG1, TAT, UGT2B15, KHK, NR1H4, CYP4F12, SCP2, SLCO1B1, CLRN3, APOC4-APOC2, CP, GATM, PCK1, UGT1A9, ALDH4A1, APOC3, CYP4A11, SUCLG2, C8A,
DPYS, ALB, PAH, HABP2, CCL15-CCL14, APOC2, ACOX2, C2, ENTPD5, ADH1C, PLGLB2, LPA, GBP7, ASGR2, HPN, CYP2C19, C3P1, ITIH3, ACSM5, HNF4A, F13B, ORM1, CYP2J2, ACSM2A, PBLD,
SELENOP, MTARC2, VNN1, SLC38A4, C4A, KNG1, ATRN, RP4-608O15.3, HAO2, SLC39A14, SLC2A2, ADH6, CES2, F2, F9, F7, TMEM176B, AADAC, HSD17B6, ORM2, SEC16B, MAOA, PLS1, ACOT12, G6PC1,
FGG, C3, AMBP, C9, ANGPTL3, RP5-966M1.6, CFB, UGT2B10, UGT2B7, AGXT, HGD, FTCD, TMEM82, BAAT, GJB1, FGB, A1CF, AFM, ITIH1, MOGAT2, MTTP, PLA2G12B, AKR7A3, SLC38A3, FMO5,
BHMT, PCK2, ITIH4, CYP4F2, MBL2, APOH, SLC22A1, H6PD, AGXT2, MAT1A, UGT1A1, FGA, IL13RA1, SERPINA10, GLYATL1, CFHR5, CREB3L3, VTN, OTC, ABCG5, SLC25A47, PRAP1, ACSM2B, F11, HPX,
AKR1C8, CPB2, MAOB, ACOX1, UGT2B4, EPHX1, DPP4, FGL1, HPD, UROC1, ANG, ALDOB, CFHR4, GLYCTK, CYP3A4, PON1, C5, FMO3, C4B, PROC, AOX1, HRG, NAT2, UGT1A4, TMEM176A,
CYP2D6, SLC27A2, SLC22A7, C1orf115, CFHR1, RNF128, CYP2C9, C1S, FABP1, PLG, HAO1, CYP2B6, C1R, CFHR3, SLC10A1, SLC17A4, BHMT2, C6, GC, RP11-407N17.3, AKR1C4, TF, ABCG8, CFH, MTND4P20
